microRNA set: UAGGAGA
Species: Gallus gallus
Database: miEAA, miRBase Seed family mature

microRNAs (1):
gga-miR-6698-3p
